Brucella abortus 2308: curated Gene Ontology annotations
Source: UniProt-GOA
Evidence codes: EXP inferred from experiment; IDA direct assay; IMP mutant phenotype; IPI physical interaction; ISS sequence or structural similarity

cell outer membrane (cellular component, GO:0009279)
- virB7 (Type IV secretion system outer membrane lipoprotein VirB7): located in, ISS
- omp2a (Porin Omp2a): located in, ISS
- virB10 (Type IV secretion system protein VirB10): located in, ISS
- virB9 (Type IV secretion system protein VirB9): located in, ISS

cell pole (cellular component, GO:0060187)
- BAB1_0108 (Cyclic beta 1-2 glucan synthetase): located in, IDA PMID:25733613

cytoplasm (cellular component, GO:0005737)
- BAB2_0654 (Bacterial virulence domain-containing protein): located in, IDA PMID:27059960
- eryH (L-erythrulose-1-phosphate isomerase): located in, ISS
- ribH2 (6,7-dimethyl-8-ribityllumazine synthase 2): located in, EXP PMID:10482294
- BAB1_0108: located in, IDA PMID:25733613

extracellular region (cellular component, GO:0005576)
- btp1 (Probable 2' cyclic ADP-D-ribose synthase TcpB): located in, ISS
- virB2 (Type IV secretion system pilin protein VirB2): located in, ISS

host cell Golgi apparatus (cellular component, GO:0044177)
- BAB1_0847 (Excinuclease ABC subunit A): part of, IDA PMID:23950720

host cell cytosol (cellular component, GO:0044164)
- BAB1_1864 (Uncharacterized protein): part of, IDA PMID:23950720
- BAB1_1948 (BioF2-like acetyltransferase domain-containing protein): part of, IDA PMID:23950720
- BAB1_1865 (Uncharacterized protein): part of, IDA PMID:23950720

host cell endoplasmic reticulum (cellular component, GO:0044165)
- BAB1_0712 (Uncharacterized protein): part of, IDA PMID:23950720
- BAB2_0541 (Uncharacterized protein): part of, IDA PMID:23950720
- BAB1_0678 (DUF2062 domain-containing protein): part of, IDA PMID:23950720
- BAB1_1611 (Myosin-14): part of, IDA PMID:23950720
- BAB1_1058 (Proline-rich region:Proline-rich extensin): part of, IDA PMID:23422410

host cell perinuclear region of cytoplasm (cellular component, GO:0044220)
- BAB1_1671 (Response regulatory domain-containing protein): part of, IDA PMID:23950720

host cell plasma membrane (cellular component, GO:0020002)
- btp1: located in, ISS
- BAB1_1948: part of, IDA PMID:23950720

outer membrane-bounded periplasmic space (cellular component, GO:0030288)
- htrA (Probable periplasmic serine endoprotease DegP-like): located in, ISS

periplasmic space (cellular component, GO:0042597)
- thiB (Thiamine-binding periplasmic protein): located in, ISS
- ugpB (sn-glycerol-3-phosphate-binding periplasmic protein UgpB): located in, ISS
- BAB2_0654: located in, IDA PMID:27059960
- virB5 (Type IV secretion system protein VirB5): located in, ISS
- znuA (High-affinity zinc uptake system protein ZnuA): located in, ISS
- BAB1_1492 (Uncharacterized protein): located in, IDA PMID:27059960
- BAB2_0123 (Conserved domain protein): located in, IDA PMID:27059960
- virB1 (Type IV secretion system protein VirB1): located in, ISS
- eipB (Cell envelope integrity protein EipB): located in, IDA PMID:30936371

pilus (cellular component, GO:0009289)
- virB5: located in, ISS
- virB2: located in, ISS

plasma membrane (cellular component, GO:0005886)
- virB11 (Type IV secretion system ATPase VirB11): located in, ISS
- yajC (Sec translocon accessory complex subunit YajC): located in, ISS
- virB2: located in, ISS
- virB4 (Type IV secretion system ATPase VirB4): located in, ISS
- virB8 (Type IV secretion system protein VirB8): located in, ISS
- thiP (Thiamine transport system permease protein ThiP): located in, ISS
- ugpA (sn-glycerol-3-phosphate transport system permease protein UgpA): located in, ISS
- virB6 (Type IV secretion system protein VirB6): located in, ISS
- virB10: located in, ISS
- ugpE (sn-glycerol-3-phosphate transport system permease protein UgpE): located in, ISS
- cdsA (Phosphatidate cytidylyltransferase): located in, ISS
- virB3 (Type IV secretion system protein VirB3): located in, ISS
- BAB1_0108: located in, IDA PMID:25733613

cell envelope organization (biological process, GO:0043163)
- eipB: involved in, IMP PMID:30936371

negative regulation of endosome organization (biological process, GO:1904979)
- BAB2_0654: involved in, IMP PMID:27059960

negative regulation of peptidase activity (biological process, GO:0010466)
- omp19 (Outer membrane lipoprotein omp19): involved in, IDA PMID:36187929

negative regulation of vesicle fusion (biological process, GO:0031339)
- BAB2_0654: involved in, IMP PMID:27059960

obsolete peptidyl-aspartic acid modification (biological process, GO:0018197)
- chpT (Protein phosphotransferase ChpT): involved in, IDA PMID:26124143

peptidyl-histidine phosphorylation (biological process, GO:0018106)
- cckA (Sensor kinase CckA): involved in, IDA PMID:26124143

phosphorelay signal transduction system (biological process, GO:0000160)
- ctrA (Cell cycle response regulator CtrA): involved in, IDA PMID:26124143
- cpdR (Response regulator receiver protein CpdR): involved in, IDA PMID:26124143
- chpT: involved in, IDA PMID:26124143
- cckA: involved in, IDA PMID:26124143

phosphorylation (biological process, GO:0016310)
- eryA (Erythritol kinase): involved in, IDA PMID:12639570

positive regulation of immune response (biological process, GO:0050778)
- omp19: involved in, IDA PMID:36187929

positive regulation of protein-containing complex assembly (biological process, GO:0031334)
- BAB2_0654: involved in, IMP (has input UniProtKB:Q2YJ75; has input UniProtKB:Q2YJ78) PMID:27059960

protein homotrimerization (biological process, GO:0070207)
- ribE (Riboflavin synthase): involved in, IDA PMID:24816110

regulation of protein stability (biological process, GO:0031647)
- cpdR: involved in, IMP PMID:26124143

riboflavin biosynthetic process (biological process, GO:0009231)
- ribE: involved in, IDA PMID:24816110

symbiont-mediated perturbation of host cell endomembrane system (biological process, GO:0052025)
- btp1: involved in, EXP PMID:24339776

symbiont-mediated perturbation of host cellular process (biological process, GO:0044068)
- prpA (4-hydroxyproline epimerase): involved in, IDA PMID:23720774

symbiont-mediated suppression of host innate immune response (biological process, GO:0052170)
- BAB1_0756 (TIR domain-containing protein): involved in, IDA PMID:23847770

symbiont-mediated suppression of host toll-like receptor signaling pathway (biological process, GO:0039722)
- btp1: involved in, EXP PMID:19196716

6,7-dimethyl-8-ribityllumazine synthase activity (molecular function, GO:0000906)
- ribH2: enables, EXP PMID:16165152; enables, EXP PMID:10482294; enables, EXP PMID:20195542
- ribH1 (6,7-dimethyl-8-ribityllumazine synthase 1): enables, EXP PMID:16923880; enables, EXP PMID:20195542

ATP binding (molecular function, GO:0005524)
- chpT: NOT enables, IDA PMID:26124143

ATP hydrolysis activity (molecular function, GO:0016887)
- virB11: enables, ISS
- virB4: enables, ISS

erythritol kinase activity (molecular function, GO:0047878)
- eryA: enables, IDA PMID:12639570

ornithine-acyl [acyl carrier protein] N-acyltransferase activity (molecular function, GO:0043810)
- olsB (L-ornithine N(alpha)-acyltransferase): enables, EXP PMID:21249206

phosphatidate cytidylyltransferase activity (molecular function, GO:0004605)
- cdsA: enables, ISS

protein binding (molecular function, GO:0005515)
- BAB2_0654: enables, IPI with UniProtKB:Q2YLD2 PMID:27059960; enables, IPI with UniProtKB:Q2YS16 PMID:27059960; enables, IPI with UniProtKB:Q2YJ75 PMID:27059960
- virB5: enables, IPI with UniProtKB:Q2YKK5 PMID:27059960; enables, IPI with UniProtKB:Q2YS16 PMID:27059960
- ndvA (Beta-(1-->2)glucan export ATP-binding/permease protein NdvA): enables, IPI with UniProtKB:Q2YNV7 PMID:25733613; enables, IPI with UniProtKB:Q6Q7W5 PMID:25733613; enables, IPI with UniProtKB:Q2YNV7 (occurs in cell pole) PMID:25733613
- virB8: enables, IPI with UniProtKB:Q2YKK5 PMID:27059960; enables, IPI with UniProtKB:Q2YS16 PMID:27059960
- BAB1_1718 (Bacterial general secretion pathway protein H): enables, IPI with UniProtKB:Q2YQ73 (occurs in membrane) PMID:25733613
- BAB1_1492: enables, IPI with UniProtKB:Q2YKK5 PMID:27059960; enables, IPI with UniProtKB:Q2YJ75 PMID:27059960; enables, IPI with UniProtKB:Q2YJ78 PMID:27059960
- BAB2_0123: enables, IPI with UniProtKB:Q2YKK5 PMID:27059960
- BAB1_0108: enables, IPI with UniProtKB:Q2YQ73 PMID:25733613; enables, IPI with UniProtKB:Q6Q7W5 PMID:25733613; enables, IPI with UniProtKB:Q2YQ73 (occurs in cell pole) PMID:25733613

protein histidine kinase activity (molecular function, GO:0004673)
- cckA: enables, IDA PMID:26124143

protein homodimerization activity (molecular function, GO:0042803)
- hemF (Oxygen-dependent coproporphyrinogen-III oxidase): enables, ISS
- chpT: enables, IDA PMID:26124143

protein kinase activity (molecular function, GO:0004672)
- chpT: enables, IDA PMID:26124143

riboflavin binding (molecular function, GO:1902444)
- ribE: enables, IDA PMID:24816110

riboflavin synthase activity (molecular function, GO:0004746)
- ribE: enables, IDA PMID:24816110

serine-type endopeptidase activity (molecular function, GO:0004252)
- htrA: enables, ISS
